Organism: Homo sapiens
Source: Human Reference Atlas ASCT+B tables
Organ: thymus
References: https://doi.org/10.1126/science.aay3224

Gene markers (10):
- CD8A (CD8 subunit alpha)
- RGCC (regulator of cell cycle)
- LYAR (Ly1 antibody reactive)
- NKG7 (natural killer cell granule protein 7)
- CCL5 (C-C motif chemokine ligand 5)
- CST7 (cystatin F)
- GZMK (granzyme K)
- CRTAM (cytotoxic and regulatory T cell molecule)
- CCL4 (C-C motif chemokine ligand 4)
- CD8B (CD8 subunit beta)

Cell type: CD8+ T memory, thymus
Located in: medulla of thymus
